Gene set: HP_LEG_DYSTONIA
Species: Homo sapiens
Database: MSigDB 2026.2.Hs, Human Phenotype Ontology
Description: Leg dystonia. A type of dystonia (abnormally increased muscular tone causing fixed abnormal postures) that affects muscles of the legs. []
Exact source: HP:0031959

Members (9):
ACTB, AOPEP, FTL, GFM2, KMT2B, NUP54, PARK7, SGCE, VPS16
